Organism: Mus musculus
Source: MSigDB 2026.2.Mm, GO biological process

Members (50):
- Apoe (apolipoprotein E)
- Psen1 (presenilin 1)
- Grm5 (glutamate receptor, metabotropic 5)
- Ager (advanced glycosylation end product-specific receptor)
- Cacna2d1 (calcium channel, voltage-dependent, alpha2/delta subunit 1)
- Igf1 (insulin-like growth factor 1)
- Prnp (prion protein)
- Ephb2 (Eph receptor B2)
- Syk (spleen tyrosine kinase)
- Parp1 (poly (ADP-ribose) polymerase family, member 1)
- Lrp1 (low density lipoprotein receptor-related protein 1)
- App (amyloid beta precursor protein)
- Fyn (Fyn proto-oncogene, Src family tyrosine kinase)
- Ramp3 (receptor (calcitonin) activity modifying protein 3)
- Tlr4 (toll-like receptor 4)
- Atp1a3 (ATPase, Na+/K+ transporting, alpha 3 polypeptide)
- Vcam1 (vascular cell adhesion molecule 1)
- Tlr6 (toll-like receptor 6)
- Icam1 (intercellular adhesion molecule 1)
- Mmp2 (matrix metallopeptidase 2)
- Cdk5 (cyclin dependent kinase 5)
- Adrb2 (adrenergic receptor, beta 2)
- Calcr (calcitonin receptor)
- Lgmn (legumain)
- Apoa1 (apolipoprotein A-I)
- Snx6 (sorting nexin 6)
- Cacna1b (calcium channel, voltage-dependent, N type, alpha 1B subunit)
- Epha4 (Eph receptor A4)
- Trem2 (triggering receptor expressed on myeloid cells 2)
- Chrna7 (cholinergic receptor, nicotinic, alpha polypeptide 7)
- Fpr3 (formyl peptide receptor 3)
- Lcn2 (lipocalin 2)
- Abcc1 (ATP-binding cassette, sub-family C member 1)
- Apoa2 (apolipoprotein A-II)
- Cd36 (CD36 molecule)
- Sirt1 (sirtuin 1)
- Gsk3b (glycogen synthase kinase 3 beta)
- Bace1 (beta-site APP cleaving enzyme 1)
- Cacnb1 (calcium channel, voltage-dependent, beta 1 subunit)
- Cacna1a (calcium channel, voltage-dependent, P/Q type, alpha 1A subunit)
- Foxo3 (forkhead box O3)
- Tyrobp (TYRO protein tyrosine kinase binding protein)
- Fpr2 (formyl peptide receptor 2)
- Mmp9 (matrix metallopeptidase 9)
- Apob (apolipoprotein B)
- Gja1 (gap junction protein, alpha 1)
- Itga4 (integrin alpha 4)
- Igf1r (insulin-like growth factor I receptor)
- Fcgr2b (Fc receptor, IgG, low affinity IIb)
- Ngfr (nerve growth factor receptor (TNFR superfamily, member 16))

Gene list: GOBP_RESPONSE_TO_AMYLOID_BETA
response to amyloid-beta
Exact source: GO:1904645
